Gene list: biliary tract neoplasms; inflammation
Species: Homo sapiens
Database: Harmonizome dataset GAD Gene-Disease Associations
Description: disease cluster belonging to disease group cancer (Genetic Association Database)
Set type: disease
Association: gene-disease associations curated from genetic association studies
Measurement: genetic association by data aggregation from genome-wide association and other genetic association studies

Genes (20):
IL6 IL1A NOS3 IL1B IL13 TGFB1 VEGFA IL5 RNASEL VCAM1 CXCL8 TNF IL16 SOD2 IL10 MPO IL4 PPARG CXCR2 PPARD
